Organism: Homo sapiens
Source: Probes & Drugs

Targets (4):
- LOX (lysyl oxidase): biochemical pActivity 5.85
- KCNH2 (potassium voltage-gated channel subfamily H member 2): cellular pActivity 4.29
- AOC3 (amine oxidase copper containing 3): cellular pActivity 4.33
- LOXL2 (lysyl oxidase like 2): covalent; biochemical pActivity 6.55; cellular pActivity 6.55

Compound: PD170550
